GO term: exo-alpha-sialidase activity
Species: Bos taurus
Database: Gene Ontology annotations
Description: Catalysis of the hydrolysis of alpha-(2->3)-, alpha-(2->6)-, alpha-(2->8)-glycosidic linkages of terminal sialic residues in oligosaccharides, glycoproteins, glycolipids, colominic acid and synthetic substrates.
Identifier: GO:0004308
Parent terms: is a alpha-sialidase activity
Aspect: molecular function
Evidence codes: IBA biological aspect of ancestor; IDA direct assay; IEA electronic annotation; ISS sequence or structural similarity

Genes annotated directly (4):
- NEU1 (neuraminidase 1): enables, IEA; ISS; IBA
- NEU2 (neuraminidase 2): enables, IEA; IBA
- NEU3 (neuraminidase 3): enables, IDA PMID:9988745; IEA; IBA
- NEU4 (neuraminidase 4): enables, IEA; IBA
